Gene list: positive regulation of oviposition (GO:1901046)
Species: Caenorhabditis elegans
Database: WormEnrichr library GO Biological Process 2018
Set type: genes annotated to a Gene Ontology biological process

Genes (26):
pde-2, ser-5, gex-2, ebax-1, tsp-14, rund-1, wve-1, nlp-7, toca-1, sek-1, kcnl-2, egl-3, wsp-1, unc-108, gex-3, egl-4, sem-2, ced-9, cup-4, nsy-1, ced-3, toca-2, csp-3, dbt-1, eipr-1,
tsp-12
